Gene set: PMC7605554-media-2.xlsx-DEGs Specific For Each Wave-Intermediate Down CD8 Specific
Species: Homo sapiens
Database: Enrichr library Rummagene signatures
Study: PMC7605554
Set type: gene sets mined from supplementary tables of open-access papers
Resource: https://rummagene.com/

Labelled down (444):
ABCD2, ABCD4, ABHD14A, ABHD6, ABTB1, ACO1, ACOT8, ACP2, ACTN1, ADA, ADGRG5, ADGRG6, ADORA2B, AGPAT1, AHCYL2, AK5, AKAP8L, AKR7A2, AKR7A3, AKR7L, ALAD, ALDH6A1, ALDH7A1, ALDOC, AMPD3,
ANKMY2, ANKZF1, ANO10, ANXA6, AOAH, APAF1, APBB1, APPL2, ARHGAP12, ARHGAP21, ARHGEF18, ARID4A, ARL2BP, ASB13, ASB2, ASF1B, ASL, ATG4D, ATL1, ATP23, ATP6V0E2, ATXN7L1, AXDND1, B3GALT4, BBS2,
BCL3, BIN1, BIVM, BNIP3, BNIP3L, CABIN1, CACHD1, CALCOCO1, CAMK1D, CARNS1, CASTOR1, CAT, CCDC121, CCDC57, CCDC69, CCND1, CCPG1, CD101, CD14, CD9, CDC14B, CDC14C, CDC7, CDK19, CDK5,
CDKN2C, CELF6, CEMIP2, CENPK, CEP162, CEP70, CHURC1-FNTB, CIDEB, CNPY4, COG1, CORO1B, CR2, CREBL2, CRIP2, CTPS2, CTSD, CTSF, CYFIP1, CYREN, CYTH4, DALRD3, DCLRE1A, DDB2, DENND10, DENND10P1,
DENND1C, DHRS1, DHRS13, DHRS7, DPEP2, DRC9, DSC1, DUSP10, ECI2, EDEM2, EHHADH, EIF2AK4, ENTHD1, EPHA1, EPHX2, ERBB3, ERCC6, ERGIC1, ERP27, ESPL1, EXD2, FAM185A, FAM50B, FBP1, FCER1G,
FCGRT, FCMR, FCRL6, FERMT3, FGD3, FLNA, FLNB, FLOT2, FNIP1, FNTB, FOCAD, FRMD6, FXYD7, FZD3, GAL3ST4, GDF9, GFI1, GLB1, GLIPR1, GNAI1, GNB5, GPR160, GRK6, GSTM2, HABP4,
HAGHL, HDAC11, HEMGN, HERC3, HIPK3, HKDC1, HLA-DRB1, HLA-DRB3, HLA-DRB4, HLA-DRB5, HLTF, HMGB2, HOPX, HPGD, HSBP1L1, HSD17B11, IDE, IER3, IFT172, IFT80, IFT88, IGFLR1, IKBKE, IL10RB, IL1B,
IL21, IL23R, IL4R, ILK, ING4, INPP5B, IRAG2, ITGAL, ITGB2, ITGB7, ITSN1, JAKMIP1, JAM3, JAML, KBTBD3, KIF27, KIFBP, KL, KLHL13, KLHL24, KLRC1, KLRC4, KLRC4-KLRK1, KLRK1, KRT2,
KRT72, LAPTM5, LAYN, LCK, LDOC1, LEFTY2, LIMK1, LITAF, LLGL2, LMBR1, LPCAT4, LPXN, LRRC23, LSP1, LXN, LY6G5C, LYN, LYRM9, MAD1L1, MAP2K1, MAP2K6, MAP3K6, MAP4K1, MAP4K2, MAP7,
MAST4, MBNL2, MGAT5, MIDEAS, MIMS2, MMP28, MPP7, MPPE1, MSANTD3, MXI1, MXRA7, MXRA8, MYO1G, N4BP2, NAALADL1, NADSYN1, NAP1L3, NCKAP1, NDRG3, NECAB3, NELL2, NFIA, NLRP1, NME3, NMT2,
NR4A2, NSG1, NUCB2, OCM, OCM2, ORAI3, OSBPL1A, OSCP1, P4HA1, P4HTM, PACSIN2, PAOX, PCYOX1, PDE4DIP, PDE7A, PDE9A, PECAM1, PECR, PHF10, PIGS, PIGX, PIK3IP1, PIP4P2, PJA2, PLBD1,
PLCD1, PLEKHB1, PLPP6, PLXDC1, PNPLA8, POFUT3, PRCP, PRKACB, PRKCA, PRKCI, PRXL2B, PTPN12, PTPN9, PXYLP1, PYGB, RAD54B, RASGRP2, RASSF7, RBL1, RBL2, RFLNB, RGS2, RND1, RNF130, ROBO1,
RPS6KA1, RRM2B, RTL8A, RTL8B, RTL8C, RWDD2A, S1PR1, SACM1L, SCPEP1, SCRN1, SEC14L2, SEC61A2, SELPLG, SERPINF1, SESN1, SFRP5, SFXN3, SH2D1A, SH3BGRL2, SIGIRR, SLC16A10, SLC16A14, SLC25A13, SLC25A43, SLC26A11,
SLC2A13, SLC35D2, SLC39A13, SLC39A8, SLC46A3, SMIM14, SMOX, SMPD1, SMYD2, SMYD4, SNED1, SNX30, SORBS3, SORL1, SPAG5, SPATA6, SPATA7, SPATC1L, SPIC, SPICE1, SPINK2, SPINT1, SPTBN1, SSBP2, STK10,
STK17B, STK38, STRIP2, STXBP1, SUMF1, SYNGR1, SYTL1, SYTL2, TADA3, TARS3, TBC1D10A, TBC1D10C, TC2N, TCEA3, TCP11L2, TDRKH, TECPR1, THEM4, THEMIS2, THRA, TIAM1, TIFA, TM7SF2, TM7SF3, TMC8,
TMCC2, TMEM107, TMEM14B, TMEM14C, TMEM14DP, TMEM14EP, TMEM154, TMEM169, TMEM25, TMEM53, TMEM63A, TMEM67, TMEM71, TMLHE, TMOD1, TMX4, TOP2B, TOX, TOX2, TP53INP1, TP53INP2, TPM1, TPP1, TPST1, TPST2,
TRAF3IP2, TRIM39, TSEN54, TSLIG3C, TSPAN4, TTLL1, UBASH3A, UBN2, UCP2, ULK4, UNC119, UNC13D, VAT1, VIPR1, VMA22, VPS16, VSIG1, WDFY2, WDR54, XYLT1, YPEL4, ZBTB25, ZBTB38, ZCCHC12, ZCCHC18,
ZFP37, ZFTRAF1, ZFYVE21, ZNF124, ZNF136, ZNF160, ZNF248, ZNF318, ZNF333, ZNF347, ZNF431, ZNF449, ZNF665, ZNF670, ZNF709, ZNF711, ZNF821, ZNF880, ZSCAN18
